Organism: Homo sapiens
Source: Harmonizome dataset GeneRIF Biological Term Annotations
Set type: biological term
Association: gene-biological term associations from literature-supported statements describing functions of genes
Measurement: association by literature curation

Genes (234):
COP1, HBB, IL1B, MYBPC3, F13A1, DTL, OVCA2, PTTG1, ESR2, UBB, CUL4A, BACE1, AMD1, NFKB1, DIAPH3, HMGB1, SFTPA2, CCR6, BIK, ARID3A, BDKRB2, NECTIN1, MEN1, NQO1, IGFBP3,
TOB2, WDFY3, CDC34, CDH1, CDT1, AZIN2, PEX7, SLBP, COL1A2, FGG, RPS6KB1, TP63, PSMA3, ATXN7, PRKCSH, PARK7, PDCD4, HUS1, MAPKAPK5, ERBB2, BIRC3, MDM4, SQSTM1, FZR1, SLC4A1,
CDK2, COL1A1, EYA1, CBL, FLVCR1, NFE2L2, CAPN3, SP100, EP300, G6PC2, LONP2, TNFRSF11B, NBN, BAD, CREB3L1, SCD, BTRC, F12, UBE3A, ESR1, CDKN1B, TF, RCHY1, MCL1, DNAJB6,
HSP90AA1, UBD, MAP1LC3A, TGFB1, TWIST1, TOPBP1, ITGB1, FN1, PLTP, PLCG1, GMNN, ITGB2, ITGA3, COL10A1, CDKN2A, PTGS1, APOBEC3G, GSPT1, TRAF6, S100A9, PROS1, ABCD1, SP1, APP, PPARGC1A,
IER3, TGFBI, UBE3C, OMA1, RAPGEF2, NEK2, MDM2, EFNB1, PDGFRB, CCL20, PMAIP1, VWF, AXIN1, CD163, CD74, IL24, KLF4, TRIM32, NPDC1, MAPT, LIPC, ANAPC1, BRCA1, CCND3, IGF1,
AVP, APOBEC3H, ABCG2, DDB1, USP37, HSPB1, GAB1, GNA15, BDNF, ATXN3, CDKN1A, HPGDS, HGF, HAMP, MAD2L1, KISS1R, PRKN, LCK, CALCRL, EPO, GNAS, TFAM, ZC3HC1, STING1, BCL2L11,
BTG2, TNRC6A, NFKBIA, DVL2, ITGA5, RNF2, IRAK1, DIABLO, GPC1, DAOA, KCNH2, TP53, EPOR, CYTIP, SKP1, LONP1, ING3, NPR3, MORF4, KLF5, SNCA, KCNC3, S100A8, GIP, PFKFB3,
MET, UBQLN1, NAE1, EGFR, GNPTAB, RIGI, DDIT3, ITPA, CTNNB1, AURKAIP1, LTF, PPARG, GAPDH, DLC1, RAMP1, ATP13A2, FBXW5, ELANE, ING1, GNAQ, POLH, MBP, BCL2L1, MMP3, DAO,
COL3A1, GLRA1, IFIH1, ELN, BLM, NHLRC1, LRP1, FOS, FANCM, SPRN, TOP1, BRAF, SKP2, VIM, PTX3, MAPK8, XRN2, IRS2, APOE, SCYL1, CEBPG, TARDBP, NTRK2, NR4A1, EDEM1,
TOB1, PINK1, BBC3, CDC20, CAV1, SPATA18, BTG1, ADAM17, TP73

Gene set: degraded
